B3GALT6 (Homo sapiens): relations recorded in MSigDB transcription factor motif sets

B3GALT6 has its expression controlled by ARNT; ELK1; MYC; SP1; TBP; YY1.